Organism: Homo sapiens
Source: Probes & Drugs

Targets (4):
- NR3C2 (nuclear receptor subfamily 3 group C member 2): biochemical pActivity 7.42; cellular pActivity 7.1
- NR3C1 (nuclear receptor subfamily 3 group C member 1): agonist; biochemical pActivity 7.69; cellular pActivity 7.8
- PGR (progesterone receptor): biochemical pActivity 7.72; cellular pActivity 7.7
- AR (androgen receptor): cellular pActivity 6.2

Compound: (+)-ZK 216348
